Bridge-like lipid transfer protein family (BLTP)
Homo sapiens, HGNC gene groups

Bridge-like lipid transporter proteins are key regulators of intraorganellar lipid trafficking. The BLTP proteins form physical bridges that span the gap between a donor and a receiver organelle and are are formed by multiple repeats of one motif: a repeating beta groove (RBG), which forms an extremely long semi-open tube with a hydrophobic interior. References: PMID:35491307, PMID:40356703.

Identifier: HGNC group 2141

Members (10):
VPS13C, VPS13D, VPS13A, BLTP2, BLTP1, ATG2A, BLTP3B, VPS13B, ATG2B, BLTP3A
